# MP_ABNORMAL_MESENDODERM_DEVELOPMENT

Organism: Mus musculus
Source: MSigDB 2026.2.Mm, Mammalian Phenotype Ontology

failure or abnormality in the formation of the embryonic cell layer that gives rise to both the endoderm and mesoderm

Members (13):
Nodal, Dpy30, Hira, Foxh1, Sall4, Drap1, Col2a1, Metrn, Ift172, Apc, Cripto, Nsd1, Otx2

Exact source: MP:0009266
